Beet curly top virus - California [Logan]: curated Gene Ontology annotations
Source: UniProt-GOA
Evidence codes: IDA direct assay

rolling circle single-stranded viral DNA replication (biological process, GO:0039684)
- C3 (Replication enhancer): involved in, IDA PMID:7856079
- C1 (Replication-associated protein): involved in, IDA PMID:7856103
